# glucose import in response to insulin stimulus

Organism: Rattus norvegicus
Source: Gene Ontology annotations
Aspect: biological process
Evidence codes: IDA direct assay; IEA electronic annotation; ISO sequence orthology; ISS sequence or structural similarity

The directed movement of the hexose monosaccharide glucose into a cell as a result of an insulin stimulus.

Genes annotated directly (6):
- Sgcb (sarcoglycan, beta): acts upstream of or within, ISO
- Slc27a1 (solute carrier family 27 member 1): involved in, ISO
- Slc27a4 (solute carrier family 27 member 4): involved in, IEA; ISO
- Slc2a4 (solute carrier family 2 member 4): acts upstream of or within, ISO | involved in, IDA PMID:2211693; IDA PMID:2645527; IDA PMID:2649253; ISS; 1 more
- Trarg1 (trafficking regulator of GLUT4 (SLC2A4) 1): acts upstream of or within, ISO | involved in, ISS; ISO
- Zdhhc7 (zDHHC palmitoyltransferase 7): involved in, ISS; ISO

Identifier: GO:0044381
Synonyms: cellular glucose import in response to insulin stimulus
Parent terms: is a D-glucose import across plasma membrane; part of cellular response to insulin stimulus
